intermediate labellar taste bristle
Drosophila melanogaster, Alliance of Genome Resources curated wild-type expression

Labellar bristle that is approximately 25 micrometers long (Shanbhag et al., 2001). These taste bristles house the sensory dendrites of 2 gustatory receptor neurons (Shanbhag et al., 2001), one sensitive to sugars and low concentrations of salt and the other to bitter and high salt concentrations (Hiroi et al., 2004; Jaeger et al., 2018), and one mechanosensory neuron (Shanbhag et al., 2001).

Identifier: FBbt:00007412
Synonyms: I-type sensillum; iTB
Parent terms: is a bitter-sensitive labellar taste bristle; part of labellar cap
Child terms with annotated genes: intermediate labellar taste bristle I-b (14); intermediate labellar taste bristle I-a (14)

Genes expressed here (22):
- Desi (Desiccate): (adult stage, in situ reporter)
- fuss (fussel): (adult stage, immunohistochemistry) PMID:30730884
- Gr22b (Gustatory receptor 22b): (adult stage, in situ reporter) PMID:21262465; (adult stage, in situ reporter)
- Gr22e (Gustatory receptor 22e): (adult stage, in situ reporter) PMID:18067151
- Gr28a (Gustatory receptor 28a): (adult stage, in situ reporter) PMID:18067151; (adult stage, in situ reporter) PMID:21262465
- Gr28b (Gustatory receptor 28b): (adult stage, in situ reporter) PMID:18067151; (adult stage, in situ reporter) PMID:30622216; 2 more
- Gr2a (Gustatory receptor 2a): (adult stage, in situ reporter)
- Gr32a (Gustatory receptor 32a): (adult stage, in situ reporter) PMID:21262465; (adult stage, in situ reporter)
- Gr33a (Gustatory receptor 33a): (adult stage, in situ reporter) PMID:26524963; (adult stage, in situ reporter) PMID:26568264; 2 more
- Gr39a (Gustatory receptor 39a): (adult stage, in situ reporter) PMID:21262465; (adult stage, in situ reporter)
- Gr47a (Gustatory receptor 47a): (adult stage, in situ reporter) PMID:21262465
- Gr59c (Gustatory receptor 59c): (adult stage, in situ reporter) PMID:21262465; (adult stage, in situ reporter)
- Gr5a (Gustatory receptor 5a): (adult stage, in situ reporter)
- Gr64b (Gustatory receptor 64b): (adult stage, in situ reporter) PMID:25702577
- Gr64c (Gustatory receptor 64c): (adult stage, in situ reporter) PMID:25702577
- Gr64e (Gustatory receptor 64e): (adult stage, in situ reporter) PMID:25702577; (adult stage, in situ reporter)
- Gr64f (Gustatory receptor 64f): (adult stage, in situ reporter)
- Gr66a (Gustatory receptor 66a): (adult stage, in situ reporter); (adult stage, in situ reporter) PMID:21262465; 1 more
- Gr89a (Gustatory receptor 89a): (adult stage, in situ reporter) PMID:21262465; (adult stage, in situ reporter)
- Ir56a (Ionotropic receptor 56a): (adult stage, in situ reporter) PMID:25123314
- Ir56d (Ionotropic receptor 56d): (adult stage, in situ reporter) PMID:25123314
- TrpA1 (Transient receptor potential cation channel A1): (adult stage, in situ reporter) PMID:20404155

Further genes annotated to more specific terms (3):
Gr61a, Ir94e, Gr8a
